Gene set: Increased Pancreatic Beta Cell Number MP:0003645
Species: Mus musculus
Database: Enrichr library MGI Mammalian Phenotype Level 4 2024
Set type: genes associated with a phenotype
Resource: http://www.informatics.jax.org/

Genes (15):
- Agpat2 (1-acylglycerol-3-phosphate O-acyltransferase 2)
- Arx (aristaless related homeobox)
- Atxn2 (ataxin 2)
- Brd2 (bromodomain containing 2)
- Cadm1 (cell adhesion molecule 1)
- Cdk4 (cyclin dependent kinase 4)
- Fstl3 (follistatin-like 3)
- INS
- Lep (leptin)
- Lepr (leptin receptor)
- Men1 (multiple endocrine neoplasia 1)
- Osmr (oncostatin M receptor)
- Pgr (progesterone receptor)
- Pik3ca (phosphatidylinositol-4,5-bisphosphate 3-kinase catalytic subunit alpha)
- Sidt2 (SID1 transmembrane family, member 2)
